Organism: Homo sapiens
Source: Gene Ontology annotations
Aspect: biological process
Evidence codes: IBA biological aspect of ancestor; IDA direct assay; IEA electronic annotation

Genes annotated directly (2):
- DCXR (dicarbonyl and L-xylulose reductase): involved in, IDA PMID:11882650; IBA; IEA
- XYLB (xylulokinase): involved in, IDA PMID:23179721; IBA

GO term: xylulose metabolic process
The chemical reactions and pathways involving xylulose, the ketopentose threo-2-pentulose.
Identifier: GO:0005997
Synonyms: xylulose metabolism
Parent terms: is a pentose metabolic process
Child terms with annotated genes: xylulose catabolic process (1)
